Organism: Mus musculus
Source: miEAA, GO Annotations indirect mature

microRNAs (1):
- mmu-miR-17-5p

microRNA set: acetyl-CoA C-myristoyltransferase activity (GO:0050633)
